Structure: somite 23
Species: Mus musculus
Database: Alliance of Genome Resources curated wild-type expression
Identifier: EMAPA:16608
Parent terms: is a trunk somite; part of trunk paraxial mesenchyme
Aspect: anatomical structure

Genes expressed here (4):
- Hoxa9 (homeobox A9): (TS18, RNA in situ) PMID:40082722
- Hoxc8 (homeobox C8): (TS15, RNA in situ) PMID:11311170
- Hoxd8 (homeobox D8): (TS15, RNA in situ) PMID:11311170
- Pax1 (paired box 1): (TS15, RNA in situ) PMID:7915533
